masseter
Mus musculus, Alliance of Genome Resources curated wild-type expression

Identifier: EMAPA:25135
Parent terms: is a facial muscle; is a skeletal muscle; is a masticatory muscle
Aspect: anatomical structure

Genes expressed here (38):
- Myh8 (myosin, heavy polypeptide 8, skeletal muscle, perinatal): (TS27, RT-PCR) PMID:12919077; (TS26, RT-PCR) PMID:12919077; 3 more
- Ckm (creatine kinase, muscle): (TS23, RT-PCR) PMID:11201041; (TS27, RT-PCR) PMID:11201041; 1 more
- Homer2 (homer scaffolding protein 2): (TS22, RNA in situ) PMID:32070057; (TS22, immunohistochemistry) PMID:32070057
- Homer3 (homer scaffolding protein 3): (TS22, immunohistochemistry) PMID:32070057; (TS22, RNA in situ) PMID:32070057
- Cyp3a11 (cytochrome P450, family 3, subfamily a, polypeptide 11): (TS23, RNA in situ) PMID:21267068
- Chrne (cholinergic receptor, nicotinic, epsilon polypeptide): (TS27, RT-PCR) PMID:12012784; (TS25, RT-PCR) PMID:12012784
- Nat10 (N-acetyltransferase 10): (TS23, RNA in situ) PMID:21267068
- Homer1 (homer scaffolding protein 1): (TS22, RNA in situ) PMID:32070057; (TS22, immunohistochemistry) PMID:32070057
- Myod1 (myogenic differentiation 1): (TS27, RT-PCR) PMID:11201041; (TS25, RT-PCR) PMID:11201041; 1 more
- Myog (myogenin): (TS27, RT-PCR) PMID:11201041; (TS25, RT-PCR) PMID:11201041; 1 more
- Pitx2 (paired-like homeodomain transcription factor 2): (TS28, knock-in reporter) PMID:17166778; (TS22, knock-in reporter) PMID:17166778
- Dll1 (delta like canonical Notch ligand 1): (TS28, RT-PCR) PMID:25220152; (TS26, RT-PCR) PMID:25220152
- Chrnd (cholinergic receptor, nicotinic, delta polypeptide): (TS25, immunohistochemistry) PMID:12012784; (TS27, RT-PCR) PMID:12012784; 4 more
- Myf5 (myogenic factor 5): (TS27, RT-PCR) PMID:11201041; (TS23, RT-PCR) PMID:11201041; 1 more
- Bcor (BCL6 interacting corepressor): (TS23, RNA in situ) PMID:17344103
- Flnc (filamin C, gamma): (TS22, RNA in situ) PMID:10679933
- Tmem14c (transmembrane protein 14C): (TS23, RNA in situ) PMID:21267068
- Pgk1 (phosphoglycerate kinase 1): (TS23, RNA in situ) PMID:18228199
- Dpyd (dihydropyrimidine dehydrogenase): (TS23, RNA in situ) PMID:21267068
- Des (desmin): (TS23, RT-PCR) PMID:11201041; (TS25, RT-PCR) PMID:11201041; 1 more
- Art5 (ADP-ribosyltransferase 5): (TS23, RNA in situ) PMID:21267068
- Myh1 (myosin, heavy polypeptide 1, skeletal muscle, adult): (TS26, RT-PCR) PMID:12919077; (TS24, RT-PCR) PMID:12919077; 3 more
- Tnnc1 (troponin C, cardiac/slow skeletal): (TS25, RT-PCR) PMID:11201041; (TS27, RT-PCR) PMID:11201041; 1 more
- Mstn (myostatin): (TS28, northern) PMID:9139826
- Msx1 (msh homeobox 1): (TS22, RNA in situ) PMID:1680043
- Gpx7 (glutathione peroxidase 7): (TS23, RNA in situ) PMID:21267068
- Msc (musculin): (TS22, RNA in situ) PMID:32193486
- Myf6 (myogenic factor 6): (TS25, RT-PCR) PMID:11201041; (TS23, RT-PCR) PMID:11201041
- Pygm (muscle glycogen phosphorylase): (TS23, RNA in situ) PMID:21267068
- Tnnc2 (troponin C2, fast): (TS27, RT-PCR) PMID:11201041; (TS25, RT-PCR) PMID:11201041; 1 more
- Myh7 (myosin, heavy polypeptide 7, cardiac muscle, beta): (TS26, RT-PCR) PMID:12919077; (TS28, RT-PCR) PMID:12919077; 4 more
- Ryr1 (ryanodine receptor 1, skeletal muscle): (TS22, RNA in situ) PMID:9986730
- Plpp7 (phospholipid phosphatase 7 (inactive)): (TS28, RT-PCR) PMID:33514739
- Itgav (integrin alpha V): (TS23, immunohistochemistry) PMID:8834471; (TS22, immunohistochemistry) PMID:8834471; 1 more
- Pax7 (paired box 7): (TS26, immunohistochemistry) PMID:25220152
- Chrng (cholinergic receptor, nicotinic, gamma polypeptide): (TS25, RT-PCR) PMID:12012784; (TS23, RNA in situ) PMID:21267068; 2 more
- Myh2 (myosin, heavy polypeptide 2, skeletal muscle, adult): (TS28, immunohistochemistry) PMID:18816853; (TS24, RT-PCR) PMID:12919077; 4 more
- Myh4 (myosin, heavy polypeptide 4, skeletal muscle): (TS26, RT-PCR) PMID:12919077; (TS27, RT-PCR) PMID:12919077; 3 more
